# lipoic acid binding

Organism: Canis lupus familiaris
Source: Gene Ontology annotations
Aspect: molecular function
Evidence codes: IEA electronic annotation

Binding to lipoic acid, 1,2-dithiolane-3-pentanoic acid.

Genes annotated directly (1):
- DBT (dihydrolipoamide branched chain transacylase E2): enables, IEA

Identifier: GO:0031405
Parent terms: is a fatty acid binding; is a heterocyclic compound binding; is a sulfur compound binding
